Gene set: NatA complex
Species: Homo sapiens
Database: Enrichr library Jensen COMPARTMENTS
Set type: proteins located in a subcellular compartment
Resource: http://compartments.jensenlab.org/

Genes (35):
- SERPINB6 (serpin family B member 6)
- PSMC4 (proteasome 26S subunit, ATPase 4)
- PSMD7 (proteasome 26S subunit, non-ATPase 7)
- RPL36AL (ribosomal protein L36a like)
- NAA25 (N-alpha-acetyltransferase 25, NatB auxiliary subunit)
- PSMD12 (proteasome 26S subunit, non-ATPase 12)
- CASK (calcium/calmodulin dependent serine protein kinase)
- NMT1 (N-myristoyltransferase 1)
- ZNF644 (zinc finger protein 644)
- H2AZ1 (H2A.Z variant histone 1)
- SEC62 (SEC62 preprotein translocation factor)
- NPR1 (natriuretic peptide receptor 1)
- NAA10 (N-alpha-acetyltransferase 10, NatA catalytic subunit)
- SEC61A1 (SEC61 translocon subunit alpha 1)
- PCNP (PEST proteolytic signal containing nuclear protein)
- EBNA1BP2 (EBNA1 binding protein 2)
- NAA35 (N-alpha-acetyltransferase 35, NatC auxiliary subunit)
- CDCA5 (cell division cycle associated 5)
- NAA16 (N-alpha-acetyltransferase 16, NatA auxiliary subunit)
- HYPK (huntingtin interacting protein K)
- PSMD14 (proteasome 26S subunit, non-ATPase 14)
- RPL35 (ribosomal protein L35)
- SEC63 (SEC63 protein translocation regulator)
- PSMD11 (proteasome 26S subunit, non-ATPase 11)
- DOT1L (DOT1 like histone lysine methyltransferase)
- NAA38 (N-alpha-acetyltransferase 38, NatC auxiliary subunit)
- NAA30 (N-alpha-acetyltransferase 30, NatC catalytic subunit)
- NAA15 (N-alpha-acetyltransferase 15, NatA auxiliary subunit)
- PITX2 (paired like homeodomain 2)
- NAT1 (N-acetyltransferase 1)
- NAA50 (N-alpha-acetyltransferase 50, NatE catalytic subunit)
- ATN1 (atrophin 1)
- PSMD3 (proteasome 26S subunit, non-ATPase 3)
- NAA20 (N-alpha-acetyltransferase 20, NatB catalytic subunit)
- ARL3 (ARF like GTPase 3)
